Organism: Homo sapiens
Source: ChEA3 tissue library, lung
Content: genes co-expressed with the factor in samples of this tissue

Co-expressed genes (300):
RBM15, PTCD3, ZNF767P, RNGTT, LRPPRC, ZNF586, AC141586.5, GCFC2, NUP98, NUP88, DDX31, ZCCHC7, PRPF40A, TAF2, ZNF280C, WDR70, FOXJ3, PANK4, EDRF1, DDX12P, PMS2, MRPS30, EZH2, PUS7, TRIM37,
RP11-22B23.1, EXOC6B, SART3, ZNF786, AURKB, CCDC142, NOP2, RP11-474G23.1, VAX2, C5orf34, CTD-2139B15.1, PHF20, PITX3, HNRNPC, DDX20, SLC4A7, ZNF775, WDR4, PPAT, AC006486.9, DHX37, RNF216, EXOSC3, PPAN, MSH6,
DAP3, ATXN7L2, ATR, KIF4B, IGHMBP2, KHDC4, SMG5, AJM1, PRKDC, RTEL1, MSH2, FANCA, OR10AE3P, RP11-49P4.7, RINT1, SRPK1, RRP7BP, SACK1D, RP11-109L13.5, ACAD9, SRBD1, AC093838.4, RBM19, BRAP, CDCA3,
RP11-475E11.9, UBR4, CDCA2, TROAP, SCAF4, ZNF142, HNRNPLL, ZNF79, ZNF852, THADA, GBX2, ALKBH1, GPHN, H2BC13, PSMD1, DDX27, BOLA2P1, CEP128, DBF4, FAM117A, POMK, CEP85, TOE1, CTB-60B18.22, KLHL11,
ZFR, TRPC4AP, HOXD11, CCDC137, CALR3, GAPDH, AC005307.3, ZBTB35, RPS6KB2, PIK3R4, ADGRF3, MYBBP1A, RAD18, RTTN, HELLS, WRAP53, CTPS1, RCC1, OR8B9P, RMND1, RFC5, PDSS1, POLR1E, KCTD13, HCG4P5,
TOP3B, SP3, H4C16, RBM39, USP39, HJURP, PUM1, DCP1B, ASXL2, UNCX, DCAF1, INTS4, H2AC3P, ARHGEF39, LARS2, ZBTB11, AF131216.1, NPHP3-ACAD11, MAP3K14, CLNS1A, FAHD2A, ST7L, UBE3C, USP36, RRM2,
BORCS5, RAD51AP1, CIP2A, MELK, TTI1, RPTOR, CTB-14A14.2, ZNRF2P3, AC145212.1, CHTF18, REEP4, POLR3B, PMS2P1, DHDDS, NUP43, NOL10, POLA1, AC002310.13, DNAAF2, SRRM1, MAP4K3, MECR, AC006538.4, H4C3, RP5-862P8.3,
HROB, CGAS, HAPLN2, TCERG1, PIBF1, WDR33, PLEKHN1, KLF2P3, CT62, FANCB, MKLN1, FZR1, RNF111, H2AC10P, RAD54L, POLQ, TRIM27, CDC73, POLR2B, PPP6R3, RP11-77K12.1, TGS1, NOP58, ANAPC1, RALGAPB,
NAA25, FBF1, H2BC7, BRME1, RP11-33B1.1, LNP1, ELAC2, CCR10, OTUD6B, POLR1B, NCOR1, ERCC6L, ITFG2, RIF1, GLMN, RBM33, EML4, DIDO1, TAF5, NOL11, DAMA-236L13.20, UFSP1, MCM10, SRSF10, TMCO6,
RP1-169K13.3, DNAJC11, TGIF1, ZBTB24, SINHCAF, CHCHD3, WRN, CDK8, ZNF112, RLF, ABCC11, RBM14-RBM4, NAGS, UBE2C, SS18, TAF4B, TRMT11, BUB1, SHPK, PMS2P4, PAXBP1, SPICE1, CDC6, POLR2D, CTDSPL2,
LMBR1, FAF1, UTP14A, GFM1, EMSY, RP11-262H14.5, NUP155, GARIN5A, C2orf42, ERCC6L2, TICRR, RNF121, INVS, NOM1, CPNE1, RANBP2, PEX14, EXOC4, PDCD11, NDUFAF7, TRAPPC10, EXOSC10, MNAT1, SUZ12, NUP205,
DNAH14, DLX2, C2orf69, TIGD6, AC004987.10, C19orf81, SLC45A1, RAD1, SUV39H2, VCP, THUMPD2, H3C8, RP11-762I7.5, FAM222B, EVC2, ISL2, KIF22, SRSF2, SLC16A1, DDX11, CLPB, OTULIN, WDR3, CEP295, E4F1

Transcription factor: ZNF398 (zinc finger protein 398)
